Organism: Homo sapiens
Source: Enrichr library PFOCR Pathways 2023
Set type: genes read from a pathway figure of a published paper
Resource: https://pfocr.wikipathways.org/

Genes (16):
CASP1, CASP2, CASP3, CASP6, CASP7, CASP8, CASP9, CDC42, JUN, MAP2K4, MAP4K4, MAPK10, MAPK8, PAK2, RAC2, STK3

Gene set: PMC4450280 F6
Study: PMC4450280
